Organism: Saccharomyces cerevisiae
Source: YeastEnrichr library PPI Hubs BioGRID 2018
Set type: interaction partners of the named gene

Genes (53):
ELO3, YHR140W, TSC13, ELO2, POM33, SMF3, HSP104, LAC1, GAS2, SFT1, POR2, ALG5, DHH1, PUF3, YOP1, ERG4, TPO1, TPO3, SSH1, ALG1, VMA11, SHR3, ERD2, YIP3, GSF2,
TOR2, EMP24, GPI2, SND3, ERG25, BSD2, ERP4, AGP1, SPF1, HEK2, IFA38, TOR1, GWT1, CHO1, CSG2, ELO1, SRP102, GPI8, STE24, YET1, SNL1, WHI3, NSG1, VTS1, ERV29,
SKM1, BFR1, PHO86

Gene set: GAS3
